abnormal gamma-delta t cell morphology
Mus musculus (genes given as human orthologs), Harmonizome dataset MPO Gene-Phenotype Associations

any structural anomaly of an immature or mature T cell expressing an gamma-delta T cell receptor complex (Mammalian Phenotype Ontology, MP_0008343)

Link: http://www.informatics.jax.org/searches/Phat.cgi?id=MP:0008343
Set type: phenotype
Association: gene-phenotype associations from phenotyping studies of knockout mice
Measurement: association by various assays depending on phenotype

Genes (52):
- PTCRA (pre T cell antigen receptor alpha)
- IL2RG (interleukin 2 receptor subunit gamma)
- IL21 (interleukin 21)
- CXCR2 (C-X-C motif chemokine receptor 2)
- IL7R (interleukin 7 receptor)
- IL17A (interleukin 17A)
- IL17RA (interleukin 17 receptor A)
- IL36R (interleukin 36 receptor)
- ID3 (inhibitor of DNA binding 3)
- CD8A (CD8 subunit alpha)
- IL15RA (interleukin 15 receptor subunit alpha)
- SOX13 (SRY-box transcription factor 13)
- IL17F (interleukin 17F)
- XPNPEP1 (X-prolyl aminopeptidase 1)
- PRKDC (protein kinase, DNA-activated, catalytic subunit)
- CCR9 (C-C motif chemokine receptor 9)
- IL15 (interleukin 15)
- RNF168 (ring finger protein 168)
- JAG2 (jagged canonical Notch ligand 2)
- TNFSF14 (TNF superfamily member 14)
- LAT (linker for activation of T cells)
- LTA (lymphotoxin alpha)
- SIT1 (signaling threshold regulating transmembrane adaptor 1)
- RAG1 (recombination activating 1)
- FAS (Fas cell surface death receptor)
- IL23A (interleukin 23 subunit alpha)
- CCR10 (C-C motif chemokine receptor 10)
- CARD11 (caspase recruitment domain family member 11)
- CCL25 (C-C motif chemokine ligand 25)
- RHOH (ras homolog family member H)
- FYN (FYN proto-oncogene, Src family tyrosine kinase)
- DNTT (DNA nucleotidylexotransferase)
- ABCB1 (ATP binding cassette subfamily B member 1)
- DCBLD2 (discoidin, CUB and LCCL domain containing 2)
- CD247 (CD247 molecule)
- RELB (RELB proto-oncogene, NF-kB subunit)
- IKZF1 (IKAROS family zinc finger 1)
- BCL11A (BCL11 transcription factor A)
- GATA3 (GATA binding protein 3)
- IL2 (interleukin 2)
- NLK (nemo like kinase)
- B2M (beta-2-microglobulin)
- PTPRC (protein tyrosine phosphatase receptor type C)
- ITK (IL2 inducible T cell kinase)
- NFKB2 (nuclear factor kappa B subunit 2)
- CD8B (CD8 subunit beta)
- TNF (tumor necrosis factor)
- ADGRB1 (adhesion G protein-coupled receptor B1)
- NCKAP1L (NCK associated protein 1 like)
- LCK (LCK proto-oncogene, Src family tyrosine kinase)
- LTBR (lymphotoxin beta receptor)
- RAG2 (recombination activating 2)
